GO term: adenine nucleotide transport
Species: Aspergillus nidulans FGSC A4
Database: Gene Ontology annotations
Description: The directed movement of adenine nucleotides, ATP, ADP, and/or AMP, into, out of or within a cell, or between cells, by means of some agent such as a transporter or pore.
Identifier: GO:0051503
Parent terms: is a purine nucleotide transport
Child terms with annotated genes: ADP transport (7); ATP transport (8); NAD transport (1); 3'-phosphoadenosine 5'-phosphosulfate transport (1); AMP transport (1); 5'-adenylyl sulfate transmembrane transport (1)
Aspect: biological process
Evidence codes: IBA biological aspect of ancestor

Genes annotated directly (1):
- ANIA_05801 (putative mitochondrial carrier protein): involved in, IBA

Further genes annotated to more specific terms (12):
amcA, ANIA_00257, ANIA_02173, ANIA_04064, ANIA_05269, ANIA_06898, ANIA_06920, ANIA_07106, ANIA_10303, pmp47, pxa1, snf7
